Organism: Homo sapiens
Source: ENCORI (starBase), predicted sites supported by Argonaute CLIP-seq

Targets (2024):
AAK1, ABCA1, ABCE1, ABCG1, ABHD10, ABHD12, ABHD2, ABHD3, ABI2, ABL2, ABLIM1, ABRAXAS2, AC073612.1, AC093884.1, AC099811.2, AC104452.1, AC120057.2, AC132217.2, ACADSB, ACADVL, ACBD3, ACBD5, ACSL4, ACTL6A, ACTR10,
ACTR1B, ACVR2B, ACVRL1, ADAM19, ADAM9, ADAR, ADARB1, ADCY2, ADCY6, ADD1, ADIPOR2, ADORA2B, ADPRHL1, ADRB1, AEBP2, AEN, AGFG2, AGO1, AHNAK, AHR, AHRR, AKAP1, AKAP11, AKAP5, AKAP9,
AKIRIN1, AKR7A2, AKT1, AKTIP, AL031708.1, AL121758.1, AL135905.2, AL136295.5, AL162417.1, AL445685.3, AL603832.3, ALCAM, ALDH1A3, ALDH1L2, ALDH5A1, ALKBH5, ALPP, AMOTL1, AMPD2, ANGEL2, ANK2, ANKFY1, ANKIB1, ANKMY2, ANKRD13C,
ANKRD17, ANKRD29, ANKRD50, ANKRD52, ANKRD54, ANKRD9, ANO6, AP001273.2, AP1G1, AP1S3, AP2B1, AP5B1, AP5S1, APCDD1, APH1A, APMAP, APP, APPBP2, APPL1, AQP1, AREL1, ARF3, ARFGAP2, ARFGEF2, ARFGEF3,
ARFIP2, ARHGAP12, ARHGAP18, ARHGAP24, ARHGAP29, ARHGAP31, ARHGAP35, ARHGAP42, ARHGAP5, ARHGEF17, ARHGEF18, ARHGEF3, ARID4A, ARID4B, ARID5B, ARIH1, ARK2N, ARL1, ARL13B, ARL4A, ARL4C, ARL6IP1, ARL8B, ARMC5, ARMC8,
ARMH3, ARNT2, ARPP19, ARPP21, ASAP1, ASAP2, ASB1, ASB6, ASF1A, ASF1B, ASH1L, ATAD2, ATE1, ATF5, ATF7, ATG101, ATG12, ATG16L1, ATG2A, ATG2B, ATL3, ATM, ATMIN, ATP11B, ATP13A3,
ATP1B3, ATP2B1, ATP2B4, ATP2C1, ATP6V0A2, ATP6V0E1, ATP6V1C1, ATP6V1D, ATP8B1, ATRN, ATXN1, ATXN3, AVL9, AZGP1, AZIN1, B4GALT3, BACE1, BACH1, BAG5, BAHD1, BAMBI, BARX2, BAZ1B, BAZ2A, BBIP1,
BCCIP, BCL11A, BCL11B, BCL2L11, BCL2L2, BCL6, BCL7A, BCOR, BDKRB2, BECN1, BEND4, BEND7, BFAR, BHLHE41, BICD2, BIRC5, BIRC6, BLCAP, BMP6, BMPR2, BNC2, BNIP2, BNIP3L, BRF1, BRI3BP,
BRMS1L, BROX, BRWD1, BSCL2, BTBD1, BTBD10, BTBD7, BTF3L4, BTG1, BTG3, BTN3A1, BUD23, C11orf58, C18orf32, C1QTNF6, C2CD2, C3orf52, C5, C5orf24, C6orf120, C9orf40, CAAP1, CABLES1, CACUL1, CADM2,
CALCOCO2, CALD1, CALU, CAMK2D, CAMK2N1, CAMK2N2, CAMSAP2, CAMTA1, CAMTA2, CAND1, CANX, CAPN15, CAPN7, CAPNS1, CAPRIN1, CAPRIN2, CAPZA1, CARD8, CARHSP1, CARNMT1, CASP2, CASP7, CASP8, CAV1, CBFB,
CBLL1, CBX1, CBX7, CCDC137, CCDC14, CCDC25, CCDC3, CCDC47, CCDC6, CCDC71L, CCDC93, CCND1, CCND2, CCNG2, CCNJ, CCP110, CCS, CCSAP, CCSER2, CD164, CD320, CD44, CD46, CD69, CD99L2,
CDC23, CDC25A, CDC37L1, CDC40, CDC42BPB, CDC42EP3, CDC42SE2, CDC50A, CDCA7L, CDCA8, CDH13, CDK2, CDK2AP2, CDK6, CDKN1A, CDKN2AIP, CDKN2B, CDS1, CDV3, CEBPZOS, CELF1, CELF2, CELSR2, CEMIP2, CENPN,
CENPQ, CEP120, CEP164, CEP170, CEP170B, CEP350, CEP55, CEP57, CEP97, CERS6, CFL2, CFLAR, CHAF1A, CHD2, CHD9, CHERP, CHIC1, CHML, CHMP3, CHORDC1, CHRM2, CHRM3, CHRNA2, CHST3, CHURC1,
CIB2, CIP2A, CIPC, CIT, CITED2, CLCC1, CLCN6, CLDN12, CLIC4, CLIP4, CLOCK, CLSTN1, CLUH, CMKLR1, CMPK1, CMTM3, CMTM4, CMTM6, CMTR2, CNIH1, CNNM3, CNOT12, CNOT4, CNOT6, CNOT6L,
CNOT7, CNOT9, COA5, COG5, COL4A2, COL4A4, COL9A3, COMMD6, COMMD7, COPS8, COQ7, COQ9, COX10, COX20, COX7A2L, CPD, CPEB2, CPNE1, CPOX, CR2, CRAMP1, CRCP, CREB1, CREB3L2, CREB5,
CREBRF, CREBZF, CRIM1, CRK, CRKL, CROT, CRTC2, CRY2, CRYAB, CRYBG3, CSDE1, CSGALNACT1, CSNK1A1, CSNK1G1, CSRNP1, CSRNP3, CSTB, CTBP1, CTDSPL, CTH, CTSA, CTSB, CTSS, CUL1, CUL3,
CUX1, CUX2, CX3CL1, CXCL6, CXCL8, CYB5B, CYB5R3, CYB5R5, CYBRD1, CYP26B1, DAB2, DAD1, DAZAP2, DCAF5, DCAF7, DCAF8, DCBLD2, DCLRE1B, DCTN4, DCUN1D1, DCUN1D3, DCUN1D4, DDHD1, DDI2, DDIAS,
DDOST, DDX20, DDX3X, DDX3Y, DDX5, DDX56, DDX6, DEDD, DEF8, DEK, DENND10, DENND11, DENND2C, DENND5B, DERL2, DFFA, DGCR8, DHDDS, DHX40, DICER1, DIDO1, DIS3, DKK1, DLG3, DLG5,
DMRT3, DMRTA2, DMXL1, DNAJA2, DNAJB9, DNAJC27, DNAJC5, DNAJC9, DNASE2, DNM1L, DPP8, DPYSL2, DSP, DST, DSTYK, DTWD2, DTX3L, DUS4L-BCAP29, DUSP2, DUSP22, DUSP3, DUT, DYNC1LI2, DYNLT1, DYNLT3,
DYRK2, E2F1, E2F2, E2F3, E2F7, ECT2, EDA2R, EDEM1, EEF2K, EEIG1, EEIG2, EFCAB14, EFNB1, EFR3A, EGFR, EGLN3, EHD4, EID2B, EIF1AD, EIF2S1, EIF3M, EIF4B, EIF4EBP2, EIF4G2, EIF5A2,
ELAVL2, ELK3, ELK4, ELOA, ELOVL6, EMC1, EMC4, EMG1, EMSY, ENDOD1, ENPP4, ENPP5, ENTPD5, EP400, EPAS1, EPC2, EPDR1, EPHA2, EPHA4, EPHA7, EPHB4, EPS8, ERBB3, ERBIN, ERCC4,
ERCC6, EREG, ERGIC1, ERO1B, ERP29, ESR1, ESRP1, ETF1, ETNK1, ETV1, EXOC4, EXOC8, EXPH5, EZH1, EZH2, EZR, F2R, F2RL1, F3, FAABTP, FAF2, FAM110C, FAM117A, FAM120A, FAM120C,
FAM13A, FAM13B, FAM168A, FAM168B, FAM169A, FAM177A1, FAM199X, FAM219B, FAM222B, FAM3A, FAM3C, FAM78A, FAM8A1, FANCM, FASTK, FBH1, FBLN1, FBXL18, FBXL3, FBXL5, FBXO10, FBXO11, FBXO21, FBXO28, FBXO31,
FBXO45, FBXW11, FCHO2, FEM1B, FEM1C, FEZ2, FGD4, FGFR1, FHIP2A, FHIP2B, FICD, FILIP1L, FITM2, FJX1, FKBP14, FKBP9, FKTN, FMNL2, FMNL3, FMR1, FN1, FNBP1L, FNDC3A, FNDC3B, FNIP1,
FOXA1, FOXF2, FOXJ2, FOXJ3, FOXK2, FOXO3, FOXP1, FOXQ1, FOXRED2, FRAT2, FRMD4A, FRMD6, FRS2, FRYL, FXR1, FYCO1, FZD3, FZD4, FZD6, G3BP2, GAB1, GABARAP, GABPB1, GABRA1, GADD45B,
GAK, GALK2, GALNT17, GALNT3, GALNT4, GAN, GAS1, GAS7, GATAD1, GATAD2B, GATC, GATD1, GBF1, GBP3, GCC2, GCNT3, GCNT4, GDAP1, GDAP2, GDF11, GDNF, GEN1, GFAP, GHITM, GID4,
GID8, GIGYF1, GIGYF2, GIMAP1-GIMAP5, GIMAP5, GIMAP8, GINM1, GINS1, GINS4, GIPC2, GIT2, GK5, GLCE, GLE1, GLO1, GLUL, GMCL1, GMFB, GNB4, GNB5, GNG12, GNL3L, GNPDA2, GNPTAB, GNS,
GOLGA1, GOLGA3, GOLGA7, GOLM1, GOLM2, GOPC, GOSR1, GOT1, GP2, GPAM, GPATCH8, GPBP1, GPR107, GPR12, GPR137B, GPR137C, GPR157, GPR158, GPR176, GPR180, GRAMD1A, GREB1, GRHL1, GRHL2, GRIN2A,
GRK3, GSE1, GTPBP10, GTPBP4, GUCD1, GUCY1A1, GUCY1A2, H1-0, H2AZ2, H2BC3, HABP4, HACD3, HADHB, HAPSTR1, HAUS5, HAUS6, HAUS8, HBP1, HECA, HECTD2, HEG1, HELLS, HELZ2, HEY2, HIC2,
HIF1A, HIF1AN, HIP1R, HIPK3, HIVEP2, HK1, HMGA2, HMGB3, HMGN3, HNRNPUL1, HNRNPUL2, HNRNPUL2-BSCL2, HOOK3, HOXB3, HOXD8, HP1BP3, HPGD, HPS5, HSD17B11, HSD17B7, HSP90AA1, HSPA13, HSPA4L, HSPA8, HTD2,
HYCC1, HYCC2, ICMT, IER3IP1, IFNAR1, IFNAR2, IFNLR1, IGDCC3, IGF1R, IGF2, IGF2BP1, IGF2R, IGHMBP2, IKBIP, IKZF2, IL1RAP, ILF3, IMPDH1, INHBB, INHBE, INO80, INO80D, INPP5F, INTS14, INTS6,
INTS6L, IP6K1, IPCEF1, IPO5, IPO7, IPO8, IPO9, IQSEC1, IQSEC2, IRAK2, IRF1, IRF2, IRF2BP1, IRF2BP2, IRF8, IRF9, IRGQ, IRX4, ITCH, ITFG1, ITGA11, ITGA2, ITGA4, ITGB3, ITGB8,
ITPKB, ITPR1, ITPRID2, ITPRIPL2, JAK1, JAKMIP1, JCAD, JOSD1, JPT1, JPT2, JRK, JUNB, KARS1, KAT6A, KATNAL1, KBTBD2, KBTBD6, KCNJ8, KCNN2, KCTD10, KCTD20, KDM1B, KDM2A, KDM5B, KDM6B,
KEAP1, KHK, KIAA0513, KIAA1191, KIAA1671, KIF11, KIF13A, KIF14, KIF16B, KIF1A, KIF1B, KIF23, KIF3B, KIF3C, KIF5A, KIRREL1, KIT, KLF10, KLF11, KLF3, KLHDC10, KLHL12, KLHL15, KLHL2, KLHL20,
KLHL24, KLHL28, KLHL42, KMT2A, KMT2B, KMT2C, KMT2E, KMT5B, KPNA1, KPNA2, LAMC1, LAMP1, LAMP2, LAMP3, LAMTOR5, LANCL1, LAPTM4A, LARP1, LARP1B, LARP4, LARP4B, LASP1, LATS2, LCLAT1, LCOR,
LCORL, LDLR, LDLRAD3, LDLRAP1, LEFTY1, LEFTY2, LETMD1, LGALSL, LGR4, LHFPL2, LIF, LIMA1, LIMD1, LIMK1, LIN52, LIN7B, LIN7C, LLGL1, LMAN1, LMTK2, LNPEP, LNX2, LONP2, LPCAT2, LPGAT1,
LPXN, LRATD2, LRIG1, LRP6, LRPAP1, LRPPRC, LRRC57, LRRC58, LSM14B, LTAP1, LTBP2, LTV1, LUC7L2, LUZP1, LUZP2, LYPD6, LYSMD3, M6PR, MAB21L1, MAK16, MAL2, MALT1, MAML1, MAML3, MAN1A1,
MAN1C1, MAP1B, MAP3K1, MAP3K12, MAP3K14, MAP3K2, MAP3K20, MAP3K3, MAP3K5, MAP3K7, MAP3K9, MAP4, MAP4K4, MAP7, MAPK1, MAPK6, MAPK7, MAPK9, MAPKAPK2, MAPRE1, MAPRE3, MARCHF5, MARCHF7, MARCHF8, MARK2,
MAST2, MASTL, MAT2A, MAT2B, MATCAP2, MBD2, MBD5, MBNL1, MBNL2, MBNL3, MBOAT2, MCC, MCCC2, MCL1, MCM3, MCM7, MDFIC, MDM2, MDM4, MECP2, MED12L, MED13L, MED14, MED17, MED28,
MED9, MEF2A, MEGF9, METTL14, METTL3, METTL4, MEX3B, MEX3D, MFAP3L, MFAP5, MFF, MFN2, MFSD8, MGA, MGAT4A, MICU1, MID1, MIDN, MIER1, MIER2, MIER3, MIGA1, MIGA2, MIMS1, MINDY2,
MINK1, MIOS, MKLN1, MKNK2, MKRN1, MKRN3, MLLT1, MLLT10, MLLT6, MLXIP, MMD, MME, MMP14, MMP2, MMP3, MNT, MOB1B, MON2, MORF4L1, MOSPD2, MPDU1, MPZL1, MPZL2, MRE11, MRI1,
MRPL17, MRPL18, MRPL19, MRPL24, MRPL43, MRPS16, MRPS25, MRTFB, MSANTD4, MSL1, MSMO1, MSTO1, MTCL2, MTDH, MTERF4, MTF1, MTFR2, MTHFR, MTMR3, MTMR4, MTPAP, MTPN, MTUS1, MUC1, MVK,
MXD1, MXI1, MYBL1, MYCBP2, MYCN, MYH10, MYL12B, MYLK, MYNN, MYO19, MYO1C, MYO5C, MYO9A, MYSM1, MYT1L, N4BP1, NAA25, NAA40, NAA50, NAB1, NABP1, NAGK, NAGPA, NAV2, NBEA,
NBEAL2, NBL1, NCAPG2, NCEH1, NCKAP5, NCOA3, NCOA7, NCR3LG1, NDEL1, NDUFAF3, NECAP1, NECTIN1, NEDD4, NEDD4L, NEO1, NETO2, NF2, NFAT5, NFIA, NFIB, NFYA, NHLRC3, NHSL3, NIBAN1, NICN1,
NIN, NIPA1, NIPAL1, NKIRAS1, NKX3-1, NLGN2, NNAT, NNT, NOL7, NOVA1, NPAS2, NPAT, NPC2, NPHP3, NPM1, NPTX1, NPTXR, NR1D2, NR2C1, NR2C2, NR2F2, NR3C1, NR4A2, NR4A3, NRBP1,
NREP, NRP2, NSD2, NT5E, NTM, NTN4, NUAK1, NUDT11, NUFIP2, NUP205, NUP43, NUP58, NUP62, NXF1, NXPE3, OCRL, OGA, OGT, OLIG1, ORAI1, ORMDL3, OSR2, OSTM1, OTUD1, OTUD4,
OTUD7B, OTULIN, OTX1, OXR1, P2RX4, PAFAH1B1, PAFAH1B2, PAK2, PALLD, PALM, PALM2AKAP2, PALS1, PAM, PAN3, PANK2, PANK3, PANX1, PAPOLA, PARD6B, PARP1, PAWR, PAX6, PBK, PBRM1, PBX3,
PC, PCDHAC1, PCMTD1, PDCD2, PDCD4, PDCD6-AHRR, PDE4D, PDGFB, PDGFRA, PDIK1L, PDK3, PDLIM5, PDPK1, PDPN, PDPR, PDRG1, PDS5A, PDZD11, PEAK1, PEAR1, PECAM1, PEX5L, PFKFB3, PFKP, PFN2,
PGAP1, PGAP6, PGM2L1, PGM5, PGP, PGRMC1, PHACTR2, PHACTR4, PHC3, PHF1, PHF14, PHF2, PHF23, PHF6, PHIP, PHLPP2, PHTF2, PHYHIPL, PI4K2A, PIAS2, PIGA, PIGK, PIGM, PIGS, PIK3C2A,
PIK3R1, PIKFYVE, PIP4K2A, PIP4P1, PKD1, PKD2, PKIA, PKMYT1, PKN2, PKNOX1, PLAG1, PLAGL2, PLCB1, PLEKHA3, PLPP3, PLSCR4, PLXNA1, PLXNA2, PLXND1, PNKD, PNPLA3, POC1B-GALNT4, POFUT1, POGLUT1, POGLUT3,
POGZ, POLD3, POLE3, POLE4, POLK, POLQ, POLR3G, POLR3H, PON2, POSTN, POU2F1, PPARA, PPIG, PPM1L, PPP1R15B, PPP1R16B, PPP1R21, PPP1R26, PPP1R3B, PPP1R3D, PPP1R8, PPP1R9B, PPP2R2A, PPP3CA, PPP3R1,
PPP4R2, PPP4R3B, PPP6C, PPP6R2, PPP6R3, PREX1, PRKAA1, PRKAB2, PRKACB, PRKAR1A, PRKAR2B, PRKCB, PRNP, PROSER3, PROX1, PRPF4, PRPF40A, PRR15, PRRG1, PRRG4, PRRT3, PRRX1, PRSS23, PSAT1, PSD,
PSD3, PSIP1, PSMA4, PSMB2, PSME4, PTAR1, PTCH1, PTDSS1, PTEN, PTGFRN, PTK2, PTP4A1, PTP4A2, PTPA, PTPDC1, PTPN3, PTPN4, PTPN9, PTPRD, PTPRG, PTPRT, PUDP, PURA, PURB, PXDN,
PXYLP1, QDPR, QKI, QNG1, QSER1, R3HDM1, RAB10, RAB11A, RAB11FIP1, RAB11FIP4, RAB11FIP5, RAB12, RAB22A, RAB23, RAB31, RAB35, RAB3B, RAB5B, RAB5C, RAB8A, RAB8B, RABEP1, RABGAP1, RAD18, RAD23B,
RAI14, RALGDS, RAN, RAP2C, RAPGEF2, RAPGEF5, RASAL2, RASD1, RASGEF1A, RASL11B, RASSF2, RB1, RBAK, RBBP6, RBBP7, RBBP9, RBFOX1, RBL1, RBL2, RBM12B, RBM25, RBM47, RBMXL1, RBSN, RC3H2,
RCAN1, RCAN3, RCCD1, RDH11, RDX, REEP3, REEP5, RELA, RELL1, REPIN1, REST, RETREG3, REV1, REV3L, RFX3, RGL1, RGMB, RGP1, RGS4, RHOC, RHOF, RIC8A, RICTOR, RIT1, RLIM,
RNASEL, RND3, RNF128, RNF141, RNF145, RNF149, RNF150, RNF169, RNF31, RNF38, RNF44, RNF6, RNH1, RNMT, RO60, ROCK2, RORA, RORB, RORC, RPA2, RPL13, RPL13A, RPL17-C18orf32, RPL27A, RPL37,
RPN1, RPP14, RPRD1B, RPRD2, RPS6KA2, RPS6KA3, RPS6KA5, RRAGD, RRM2, RRN3, RRP1B, RSBN1, RSBN1L, RSF1, RSL1D1, RSRC2, RSRP1, RTL10, RTL6, RTL8A, RTN1, RUBCN, RUFY2, RUNDC1, S100A4,
S1PR1, SACM1L, SACS, SAMD10, SAMD12, SAMD8, SAMD9L, SAMTOR, SAP30BP, SAR1B, SASH1, SATB2, SBNO1, SC5D, SCAMP2, SCAMP5, SCARA5, SCLY, SCML2, SCP2, SDC1, SDC2, SEC16A, SEC22C, SEC23A,
SEC23IP, SECISBP2L, SELENOI, SEMA3C, SEMA4B, SEMA7A, SENP1, SEPTIN2, SEPTIN9, SERINC1, SERP1, SERPINE1, SERTAD2, SESN2, SET, SETD5, SETD7, SFMBT1, SFT2D1, SFT2D2, SFXN2, SFXN5, SGK3, SGMS1, SGSM2,
SGTB, SH2B3, SH3BGRL2, SH3BP4, SH3BP5, SH3GLB1, SH3PXD2A, SHANK2, SHCBP1, SHMT2, SHOC2, SHTN1, SIK1, SIK3, SIKE1, SIN3B, SIRPA, SIRT2, SIRT3, SKA2, SKI, SKIDA1, SLAIN1, SLAIN2, SLC10A7,
SLC16A6, SLC16A9, SLC17A5, SLC22A23, SLC22A5, SLC24A3, SLC25A12, SLC25A36, SLC25A39, SLC25A44, SLC29A2, SLC2A3, SLC2A4, SLC2A4RG, SLC30A10, SLC30A7, SLC33A1, SLC35D1, SLC35E1, SLC35F5, SLC36A1, SLC38A1, SLC39A6, SLC40A1, SLC41A1,
SLC45A4, SLC46A1, SLC46A3, SLC4A7, SLC50A1, SLC5A3, SLC60A2, SLC67A2, SLC6A11, SLC6A8, SLC7A1, SLC7A11, SLC7A2, SLC7A5, SLF2, SLK, SLTM, SMAD5, SMAD6, SMAD7, SMAD9, SMARCC2, SMCR8, SMG1, SMG7,
SMIM12, SMNDC1, SMOC1, SMYD2, SNIP1, SNPH, SNRK, SNTB2, SNX11, SNX12, SNX16, SNX25, SNX5, SNX8, SNX9, SOBP, SOCS5, SOCS6, SOD2, SON, SOS1, SOWAHC, SOX11, SOX12, SOX4,
SOX5, SP1, SPARC, SPARCL1, SPART, SPATA2, SPATS2, SPOPL, SPPL3, SPRED2, SPRY4, SPRYD3, SPTBN1, SPTLC2, SPTY2D1, SQSTM1, SRCIN1, SRFBP1, SRGAP1, SRPK1, SRPRB, SRPX, SRRT, SRSF10, SRSF12,
SRSF2, SRSF6, SRSF7, SRSF8, SRXN1, SS18L1, SSH1, SSH2, SSU72, SSX2IP, ST3GAL1, ST3GAL2, ST8SIA2, STAG1, STARD4, STARD7, STAT3, STC1, STC2, STK11, STK17B, STK35, STK38, STK4, STK40,
STMP1, STOM, STX12, STX17, STX3, STX6, STXBP1, STYX, SUCO, SUDS3, SUGP2, SUN1, SUPT20H, SUSD6, SUZ12, SVIL, SVIP, SWI5, SYAP1, SYBU, SYDE1, SYK, SYNE2, SYNJ2, SYNJ2BP,
SYT1, SYT13, SYT16, TACC1, TADA2B, TAGAP, TANC1, TANC2, TAOK1, TAOK2, TASOR, TAX1BP1, TBC1D13, TBC1D17, TBC1D2, TBC1D20, TBC1D2B, TBC1D9, TBCEL, TBL1X, TBL1XR1, TBX3, TCAIM, TCEAL1, TCF4,
TCF7L1, TCIM, TEAD1, TENT5C, TERF2IP, TES, TET1, TET2, TET3, TEX2, TFAP2C, TFAP4, TGFB1I1, TGFBR2, TGOLN2, THAP1, THAP2, THBS1, THEM4, THSD4, TIGAR, TIGD5, TIMM17A, TIMP2, TIMP3,
TIPARP, TLCD3A, TLCD4, TLE4, TLL1, TLNRD1, TLR7, TM2D2, TM9SF3, TMBIM6, TMCC1, TMED5, TMEM100, TMEM109, TMEM121B, TMEM123, TMEM127, TMEM131L, TMEM138, TMEM167A, TMEM168, TMEM170B, TMEM181, TMEM183A, TMEM245,
TMEM25, TMEM267, TMEM43, TMEM47, TMEM50A, TMEM50B, TMEM64, TMEM87B, TMEM9, TMEM9B, TMF1, TMOD2, TMOD3, TMPPE, TMT1A, TMTC2, TMX3, TNFAIP1, TNFRSF10B, TNFRSF10D, TNFRSF11B, TNFRSF19, TNFRSF21, TNFSF10, TNFSF11,
TNFSF4, TNKS2, TNPO1, TNRC18, TNRC6A, TNRC6B, TNRC6C, TOB2, TOLLIP, TOM1L1, TOMM70, TOPORS, TP53INP1, TPPP, TPRG1L, TRAM2, TRAPPC10, TRAPPC14, TRAPPC4, TRERF1, TRIB1, TRIM22, TRIM37, TRIM44, TRIM6,
TRIM71, TRIM8, TRIOBP, TRIP10, TRIP11, TRIP12, TRIR, TRPS1, TSC1, TSC22D1, TSC22D2, TSEN2, TSG101, TSKU, TSPAN9, TSPYL2, TTC9, TTL, TTLL11, TTPAL, TTYH3, TUBB4A, TUBB4B, TUFM, TUSC2,
TUSC3, TVP23B, TVP23C, TWF1, TXLNA, TXNDC12, TXNDC9, TXNIP, U2SURP, UBA52, UBAP2L, UBC, UBE2B, UBE2F-SCLY, UBE2I, UBE2J1, UBE2K, UBE2Q2, UBE2W, UBE3C, UBN1, UBQLN4, UBR3, UBR5, UBTD2,
UBXN2A, UBXN7, UCHL1, UEVLD, UGCG, UGT8, UHMK1, ULK1, UNC5D, UNC93B1, UNK, UNKL, UQCC6, UQCRC1, URGCP, URI1, USF1, USF2, USF3, USP1, USP12, USP16, USP24, USP28, USP3,
USP30, USP31, USP32, USP34, USP46, USP53, USP6NL, UTP23, VAMP3, VANGL1, VCP, VCPKMT, VDAC1, VDR, VEGFA, VEZT, VGLL3, VHL, VLDLR, VMA12, VPS13B, VPS13C, VPS35, VPS50, VRK1,
VWA1, WAC, WASF2, WASF3, WBP4, WDFY2, WDFY3, WDR1, WDR20, WDR26, WDR33, WDR36, WDR37, WDR82, WDTC1, WEE1, WFS1, WIPF2, XPNPEP3, XPO6, XPO7, XPR1, XRCC2, XRCC6, XRN1,
XRN2, XRRA1, YES1, YIPF4, YME1L1, YOD1, YTHDC1, YTHDF3, YWHAQ, YWHAZ, ZBED6, ZBTB10, ZBTB18, ZBTB20, ZBTB33, ZBTB34, ZBTB38, ZBTB4, ZBTB41, ZBTB43, ZBTB47, ZBTB5, ZBTB6, ZBTB7A, ZC3H11A,
ZC3H12C, ZC3H14, ZCCHC24, ZDHHC1, ZDHHC17, ZDHHC9, ZFHX3, ZFHX4, ZFP36L2, ZFP91, ZFPM2, ZFX, ZFYVE21, ZFYVE26, ZFYVE9, ZHX2, ZKSCAN1, ZKSCAN8, ZMYM2, ZMYND11, ZNF12, ZNF134, ZNF148, ZNF18, ZNF180,
ZNF2, ZNF202, ZNF217, ZNF230, ZNF236, ZNF239, ZNF250, ZNF260, ZNF264, ZNF317, ZNF320, ZNF326, ZNF367, ZNF385A, ZNF417, ZNF443, ZNF468, ZNF473, ZNF484, ZNF512B, ZNF532, ZNF543, ZNF587, ZNF597, ZNF606,
ZNF622, ZNF626, ZNF627, ZNF696, ZNF697, ZNF704, ZNF711, ZNF714, ZNF717, ZNF724, ZNF746, ZNF791, ZNF799, ZNF800, ZNF805, ZNF827, ZNFX1, ZNHIT6, ZNRF3, ZRANB1, ZSCAN29, ZSWIM4, ZXDA, ZXDB

microRNA: hsa-miR-302a-3p
